Relations of Homo sapiens CSN1S1 in MSigDB transcription factor motif sets, through Pathway Commons

CSN1S1 has its expression controlled by JUN; POU2F1; STAT5A; STAT5B.